Hodgkin's lymphoma
Xenopus tropicalis, Alliance of Genome Resources disease annotations

A lymphoma that is marked by the presence of a type of cell called the Reed-Sternberg cell.

Identifier: DOID:8567
Synonyms: CHL; HL; Hodgkin's disease; Hodgkin's sarcoma; Hodgkin disease; Hodgkin lymphoma
Parent terms: is a lymphoma
Evidence codes: IEA electronic annotation

Associated genes (12):
- cd68 (CD68 molecule): marker via orthology, IEA based on CD68 (Hsa)
- gstm1 (glutathione S-transferase mu 1): implicated via orthology, IEA based on GSTM1 (Hsa)
- gstt1 (glutathione S-transferase theta 1): implicated via orthology, IEA based on GSTT1 (Hsa)
- il10 (interleukin 10): marker via orthology, IEA based on IL10 (Hsa)
- il6 (interleukin 6): marker via orthology, IEA based on IL6 (Hsa)
- jun (jun proto-oncogene): marker via orthology, IEA based on JUN (Hsa)
- junb (jun B proto-oncogene): marker via orthology, IEA based on JUNB (Hsa)
- klhdc8b (kelch domain containing 8B): implicated via orthology, IEA based on KLHDC8B (Hsa)
- LOC100494743 (intercellular adhesion molecule 5): marker via orthology, IEA based on ICAM1 (Hsa)
- LOC100494903 (intercellular adhesion molecule 5): marker via orthology, IEA based on ICAM1 (Hsa)
- nfkbia (NFKB inhibitor alpha): implicated via orthology, IEA based on NFKBIA (Hsa)
- sdc1 (syndecan 1): marker via orthology, IEA based on SDC1 (Hsa)
